Organism: Rattus norvegicus
Source: miEAA, GO Annotations indirect mature

microRNAs (2):
rno-miR-29a-3p rno-miR-21-5p

microRNA set: acetaldehyde metabolic process (GO:0006117)
